# PMC6710056-aging-11-102139-s006.xlsx-up Exp Gene Info-Gene

Organism: Homo sapiens
Source: Enrichr library Rummagene signatures
Set type: gene sets mined from supplementary tables of open-access papers
Resource: https://rummagene.com/

Labelled up (301):
WFDC5, ERH, HOXB6, EFEMP2, CENPK, SAA1, P3H4, IL17B, FKBP10, NUP205, NGLY1, RSL24D1, PPIC, RACK1, NOP10, KARS1, APOBEC3D, PLA2G12B, HOXC13, ATF5, UGT1A6, SNTB1, UPP1, GALM, TMEM106A,
H2AC4, H3C15, PSMD5, FANCD2OS, ADPGK, SLC39A8, RBM12, RUVBL1, E2F8, GALNT5, BCL2L14, AWAT2, HOXC6, PCDHB7, MTTP, GBGT1, MOV10, BMF, LGALS1, NUSAP1, GSC, CLU, TBCA, CRCP, NACA,
PATJ, SND1, PRCP, NPNT, EIF4EBP1, PHLDA1, SLC2A10, LOX, CENPE, LIMD1, HOXC11, SFRP4, ZNF180, PDPN, FAM162A, F2R, IKBIP, ZCCHC9, NEUROG1, H1-5, RUMY2, CASP1, TICAM2, RIN3, SLC30A5,
IL4, H2BC5, XXYLT1, XRN2, TMEM51, ARPC1B, ANTXR2, H1-3, HIBADH, MAP3K1, CHI3L1, TSLIG1, CD248, TMEM95, LPAR6, EXT2, DNAI4, CPXCR1, CA3, RPL5, FOXD3, TFDP3, TNFRSF19, MS4A10, EMILIN2,
SOX9, GATA4, ANG, MRPL30, CCDC40, MRPS15, LRMDA, OSTC, WTAP, DKK1, COL18A1, VRK1, LOXL3, DGUOK, RUMY4, ALPP, TGIF2, COL8A1, IGF2BP3, NCK1, CNOT6, SOCS2, DMRTB1, DDAH2, C1QTNF1,
DSE, EZH2, EHD2, DPYSL3, MTHFS, ALPI, H2BC11, WDR38, GNS, H2AZ2, SRA1, POU5F1B, MRPS23, ERBB2, MBD2, ARSB, APOA4, EIF3M, TIMM8B, BBOX1, CEP70, FBXO4, STK33, DNAJB9, USP39,
WDR93, ATP5PB, CAMP, TAPBP, PSME2, CCDC50, SLC2A2, SMIM20, POU5F1, MDFI, PTAFR, METTL4, ZBTB9, TSGA13, MAB21L1, EVC2, CCT7, EYA2, COXFA4L2, ACTG1, INMT, ANKRD53, VIM, COL6A2, GSDMD,
RNF135, TLX1, RAMP1, SCLT1, ING3, RPL35A, PPIL1, SNRPF, ADAMTSL4, GLB1, MRPS14, FZD7, FSTL1, PSMA5, PITX1, SRI, BCAT1, CCT6A, ZNF852, PLK4, TBL2, SF3B3, MOB1A, HPD, DGAT2L6,
ALPG, MRPL36, MMP14, ZMYND10, TMEM154, SLC40A1, TCF7L1, SDHD, RB1, CNIH4, RBPMS, PLCG2, TCN2, ASCL1, APOBEC3B, PON2, MCM2, S1PR3, EVX2, IGFBP5, FIGLA, ATP4B, RRP36, RBIS, EFEMP1,
FUCA1, NOTCH3, RUMY1, PSMB8, ADAM9, HOXB5, NOX4, FAP, APOBEC3G, NME2, ROR1, CTSZ, MGAT2, SIAH1, FOXJ1, SLC67A1, HOXC5, CEACAM21, AEBP1, CALD1, MAML2, CALU, UBTD2, NME2P1, APOBEC3H,
EXOC3L2, MRPS33, RUMY3, CEP20, GNG11, C1QBP, KLK13, EXOC3L1, CORO1C, PRUNE1, ADK, ORMDL1, SNCAIP, TEKT3, APOBEC3F, XRCC2, POLR1G, NME1-NME2, LHX9, MEOX2, ZKSCAN7, MTERF1, SNRPD2, H3C13, PAK1IP1,
PGGT1B, COPZ1, RPS3A, AKT1, CD40, SHOX2, ENY2, RPA2, ZNF217, H3C14, H2AC7, RRAS, LAMA2, HOXC9, SAA2, NUP35, ITGB5, FRRS1, PDLIM2, CHCHD3, H2AC8, TFDP1, TMEM216, KDELR1, DARS1,
S100A6

Study: PMC6710056
